ZNF71 (zinc finger protein 71)
Homo sapiens, ChEA3 tissue library, cervix

Content: genes co-expressed with the factor in samples of this tissue

Co-expressed genes (300):
PADI2, CFAP91, ZNF737, ZNF829, ADCY1, BEND7, TNFSF14, IPO5P1, CCDC28A-AS1, SNAPC1, FAM9C, CENPBD2P, GPR63, LRRD1, POLD4, GSTT4, ZNF724, CTB-134H23.3, ZNF583, RNF180, NRK, ZNF208, TRPV1, ZNF875, LMX1B,
CYP2B6, ZSCAN5A, RYBP, ZNF540, PREX2, SLC44A4, ZNF83, PADI4, MYB, ZNF461, CLCN3P1, UGDH, ZNF141, SLC17A7, DNAH9, RP11-274B21.12, BMP4, STARD10, C6orf141, DTWD2, ARL5C, SLC36A2, ZNF726, CEP112, DLEC1,
AC009237.8, ZNF677, RIMKLA, MSRA, ZIM3, MDS2, ZNF10, INTS6L, RELN, ZNF174, SYP, NSG1, TMSB15B, FAM153A, GFRA1, ZFP30, CCDC192, B3GALT1, SUN3, RAB36, TMEM119, KCNJ16, TMEM18, GPR27, ZNF969P,
ZSCAN18, NUDT7, ZNF439, DCC, ZNF761, PTGIS, MYOZ3, BCAS1, KIAA0408, BMS1P17, CRCP, FGD5, SLC34A2, KCNE3, CRB3, CTD-3088G3.8, COL9A1, DNAI4, MMP24OS, FAM180A, GP2, CTD-2331H12.8, SRSF12, SPA17, MALRD1,
FNIP2, PTPN7, RSPH3, ZNF429, TMEM108, SNX16, MED12L, GDF5-AS1, AL360294.1, IQANK1, FREM2, GAL3ST4, KCNMB2, TRIM69, WDR93, ZNF20, OLA1P2, TBC1D22A, RAMP3, SHANK2, TBX2, USP9Y, ZFP2, ATL1, XXBAC-BCX105G6.12,
RP11-333E13.4, AKT3, SNX29P2, DENND10, MT1X, ZDHHC20, EPHB1, RAB21, AC005154.7, HECA, NLRP2, SEPHS2, LLNLF-173C4.1, GTF2IRD2P1, RP11-229P13.2, FER1L5, RP11-1016B18.1, LRRC37A5P, RPH3AL, LILRB5, HSPH1, CCDC175, ZNF528, TUBA5P, CCDC141,
ZNF600, GNGT1, TSLP, DEDD2, BNIP3P37, NRROS, AC023283.1, FANCF, CLN8, SIAH1, HHIP, NPM1P27, AS3MT, CNIH3, RP11-542C16.2, CR1, DSCAM, ZSWIM7, TECPR2, RP11-805F19.4, P2RX7, BCL7C, RASL10A, NBEAP1, AC098614.2,
SVIP, GFRAL, PKNOX1, CD8A, ZNF250, TFF1, DYNC2LI1, PGCKA1, PPM1F, ZCWPW2, DOCK8-AS1, LRRC43, EXD1, TTLL10, TMEM86A, ERCC4, HDAC11, TANGO2, UGT2A1, RP11-648O15.1, MYH13, HMGN2P3, FER1L4, SLC30A8, ATP12A,
RP11-262D11.2, ZNF418, LANCL2, GREB1, SPTSSB, KRTAP5-4, FHIT, PUDP, FAR2, ZIC4, ZNF487, TIPE3, KNG1, PPP1R14BP2, CTC-429P9.4, RP1-140J1.4, CH17-125A10.1, GLYATL2, WDR17, ALOX12P2, CELP, HNRNPABP1, COL28A1, MYH4, RAC1P4,
MCHR2, RSU1P2, RP11-417N10.5, EEF1A1P5, AC126365.1, OR7E21P, RP11-231P20.6, SNX18P14, CFAP107, RBMXP2, C7, RP11-586D19.1, AC009967.3, KRT18P51, PCDH11X, CCDC60, NEURL3, HNRNPA1P43, ZDHHC8BP, RTL5, KRT8P24, BDKRB1, TEKT3, HAVCR1, SULT2A1,
CAB39L, NOTO, IQCN, PMCHL2, FSD1, PPIAP13, RP11-260N14.1, MYEF2, CCDC149, ANXA4, AC111200.2, FAM197Y2, PAIP2, AC145141.1, DMC1, AC068044.1, EPHA4, MYL10, ZNF43, DNM1P46, SCIMP, IFT57, UPB1, RPS11P6, ZNF566,
ZNF205, ZNF470, NOS2P3, CTB-50L17.10, ZNF567, INSL3, GINM1, SLC39A5, ZNF329, CCDC69, PDE1B, SPATS2L, TTPAL, MGAM, CTD-2349B8.1, FAM157A, ROCK1, UHRF2P1, GBGT1, CECR2, HDAC9, ZNF626, TBXA2R, NOXO1, KRT8P18
